GO term: mitochondrial electron transport, succinate to ubiquinone
Species: Gallus gallus
Database: Gene Ontology annotations
Description: The transfer of electrons from succinate to ubiquinone that occurs during oxidative phosphorylation, mediated by the multisubunit enzyme known as complex II.
Identifier: GO:0006121
Synonyms: mitochondrial electron transport, succinate to coenzyme Q; oxidative phosphorylation, succinate to ubiquinone
Parent terms: is a aerobic electron transport chain; part of mitochondrial ATP synthesis coupled electron transport
Aspect: biological process
Evidence codes: IBA biological aspect of ancestor; IC inferred by curator

Genes annotated directly (3):
- SDHA (succinate dehydrogenase complex flavoprotein subunit A): involved in, IC; IBA
- SDHC (succinate dehydrogenase complex subunit C): involved in, IBA
- SDHD (succinate dehydrogenase complex subunit D): involved in, IBA
